Ischemic Diseases [unspecific]
Homo sapiens, miEAA, HMDD precursor

microRNAs (16):
hsa-mir-222, hsa-mir-144, hsa-mir-21, hsa-mir-711, hsa-mir-592, hsa-mir-495, hsa-mir-494, hsa-mir-212, hsa-mir-210, hsa-mir-221, hsa-mir-487b, hsa-mir-181a-2, hsa-mir-132, hsa-mir-28, hsa-mir-26b, hsa-mir-182
